integral component of lumenal side of endoplasmic reticulum membrane
Homo sapiens, Harmonizome dataset COMPARTMENTS Curated Protein Localization Evidence Scores

The component of the endoplasmic reticulum membrane consisting of the gene products that penetrate only the lumenal side of the membrane. (Gene Ontology, GO_0071556)

Set type: cellular component
Association: protein-cellular component associations by integrating evidence from manual literature curation
Measurement: association by literature curation

Genes (29):
SPPL3, SPPL2A, HM13, SPPL2C, SPPL2B, BCAP31, HLA-DPA1, HLA-DRB3, HLA-DRB1, HLA-DRB4, HLA-DRB5, CD74, HLA-DPB1, HLA-DRA, HLA-E, HLA-C, HLA-DQB1, HLA-DQB3, HLA-DQB2, HLA-B, HLA-A, HLA-G, HLA-F, CALR, HLA-DQA1,
HLA-DQA2, PKD2, CANX, TAPBP
